# gluconeogenesis

Organism: Homo sapiens
Source: Harmonizome dataset GO Biological Process Annotations 2023
Set type: biological process
Association: gene-biological process associations from curated gene annotations
Measurement: association by literature curation

The formation of glucose from noncarbohydrate precursors, such as pyruvate, amino acids and glycerol. (Gene Ontology, GO_0006094)

Genes (33):
- ATF4 (activating transcription factor 4)
- CRTC2 (CREB regulated transcription coactivator 2)
- CRY1 (cryptochrome circadian regulator 1)
- ENO1 (enolase 1)
- ENO2 (enolase 2)
- ENO3 (enolase 3)
- FBP1 (fructose-bisphosphatase 1)
- G6PC1 (glucose-6-phosphatase catalytic subunit 1)
- G6PC2 (glucose-6-phosphatase catalytic subunit 2)
- G6PC3 (glucose-6-phosphatase catalytic subunit 3)
- GPI (glucose-6-phosphate isomerase)
- KHSRP (KH-type splicing regulatory protein)
- KRT17 (keratin 17)
- MDH1 (malate dehydrogenase 1)
- MDH2 (malate dehydrogenase 2)
- PCK1 (phosphoenolpyruvate carboxykinase 1)
- PCK2 (phosphoenolpyruvate carboxykinase 2, mitochondrial)
- PER2 (period circadian regulator 2)
- PFKFB1 (6-phosphofructo-2-kinase/fructose-2,6-biphosphatase 1)
- PGAM1 (phosphoglycerate mutase 1)
- PGAM2 (phosphoglycerate mutase 2)
- PGK1 (phosphoglycerate kinase 1)
- PGK2 (phosphoglycerate kinase 2)
- PGM1 (phosphoglucomutase 1)
- POLR2D (RNA polymerase II subunit D)
- PPARGC1A (PPARG coactivator 1 alpha)
- SLC25A1 (solute carrier family 25 member 1)
- SLC25A10 (solute carrier family 25 member 10)
- SLC25A12 (solute carrier family 25 member 12)
- SLC25A13 (solute carrier family 25 member 13)
- SLC37A4 (solute carrier family 37 member 4)
- SLC39A14 (solute carrier family 39 member 14)
- TPI1 (triosephosphate isomerase 1)

Link: http://amigo.geneontology.org/amigo/term/GO_0006094
